Organism: Mus musculus
Source: MSigDB 2026.2.Mm, GO biological process

Members (14):
- Abhd6 (abhydrolase domain containing 6)
- Acp6 (acid phosphatase 6, lysophosphatidic)
- Gk (glycerol kinase)
- Gk2 (glycerol kinase 2)
- Gk5 (glycerol kinase 5)
- Gpat2 (glycerol-3-phosphate acyltransferase 2, mitochondrial)
- Gpat3 (glycerol-3-phosphate acyltransferase 3)
- Gpd1 (glycerol-3-phosphate dehydrogenase 1 (soluble))
- Gpd1l (glycerol-3-phosphate dehydrogenase 1-like)
- Gpd2 (glycerol phosphate dehydrogenase 2, mitochondrial)
- Gykl1 (glycerol kinase-like 1)
- Pck2 (phosphoenolpyruvate carboxykinase 2 (mitochondrial))
- Slc25a35 (solute carrier family 25, member 35)
- Slc37a2 (solute carrier family 37 (glycerol-3-phosphate transporter), member 2)

Set: GOBP_ALDITOL_PHOSPHATE_METABOLIC_PROCESS
alditol phosphate metabolic process
Exact source: GO:0052646
